Organism: Danio rerio
Source: Gene Ontology annotations
Aspect: biological process
Evidence codes: IMP mutant phenotype

Genes annotated directly (2):
- fdx1b (ferredoxin 1b): acts upstream of or within, IMP PMID:26650568; IMP PMID:30266295
- cyp11a1.2 (cytochrome P450 family 11 subfamily A member 1, tandem duplicate 2): acts upstream of or within, IMP PMID:23671259

GO term: cortisol biosynthetic process
The chemical reactions and pathways resulting in the formation of cortisol, the steroid hormone 11-beta-17,21-trihydroxypregn-4-ene-3,20-dione. Cortisol is synthesized from cholesterol in the adrenal gland and controls carbohydrate, fat and protein metabolism and has anti-inflammatory properties.
Identifier: GO:0034651
Synonyms: cortisol biosynthesis; cortisol formation; cortisol synthesis
Parent terms: is a glucocorticoid biosynthetic process; is a primary alcohol biosynthetic process; is a cortisol metabolic process; is a ketone biosynthetic process; is a olefinic compound biosynthetic process; is a tertiary alcohol biosynthetic process
